BL1104 (CENPB)
Homo sapiens, Harmonizome dataset NURSA Protein Complexes

Set type: protein complex
Association: protein-protein complex associations by identification of protein in complex recovered using IP-MS
Measurement: protein complex by immuno-precipitation followed by mass spectrometry

Genes (191):
RANGAP1, RBM23, MTA2, DDB1, HNRNPR, GSE1, NAT10, POLDIP3, HRNR, EIF3I, EEF1G, RFC4, RPS4Y1, DDX39A, RPL8, DDX17, RPL3, NUMA1, RCOR3, RBM14, TUBA3E, H1-10, ILF2, GTF3C1, PUF60,
EEF1B2P3, ZFR, TARDBP, EXOSC6, EIF3A, EIF4A3, PCBP1, VARS1, UCHL5, HSPA8, LRRC15, MED23, HNRNPK, SEPTIN2, ACTC1, ACTB, EXOSC9, MYH9, CDCA5, DDX21, TUBB4B, EIF3C, EIF3E, RBBP5, SNRPA,
EIF3M, DHX15, WDR82, DDX5, EEF1A1, KCTD10, TUBB7P, WRNIP1, RPLP0, TOP2B, RAI1, EEF1D, CDC5L, RPL19, GTF2I, HSPA6, SART1, HSPA2, GATAD2A, EIF3L, RAVER1, SNRNP200, CCAR2, TUBB, MTUS1,
EIF3D, HSPB1, LMNA, HNRNPM, KDM1A, CHD9, TUBA1C, TUBB6, SCAF4, EIF3CL, SMARCA4, RPL7, HSPA5, RPS8, PARP1, SMARCA5, HSPA1B, H1-1, HSP90B1, NONO, U2AF1, EFTUD2, MICAL3, CHD6, EIF3K,
TOP2A, MAGED2, EWSR1, KIF23, EXOSC10, SMARCB1, TNFAIP1, ILF3, EIF3B, DCD, IGFBP3, DSP, HDAC1, MAD2L1, EIF3G, RUVBL2, HSPD1, KHDRBS1, HDAC2, G3BP2, RPL3L, TRAFD1, RCN1, FLNA, SF3B3,
RPL6, SYMPK, VIM, EEF1A2, HMG20A, LDHA, RPL10A, HSPA1L, CAPRIN1, HNRNPU, RPL13, TRIP13, DNM1L, HNRNPC, API5, HNRNPA1, RFC2, RPL7A, HMG20B, CHD8, RCOR1, EIF4A1, RPL15, G3BP1, CHD7,
RPS3A, MAD1L1, RBMXL1, DSG1, EIF3H, RPL10, SFPQ, RBM25, EIF3F, DNAH2, FEN1, MED15, SMN2, RBM39, NPM1, TUBB2A, GAPDH, GIGYF2, RPL4, NDRG1, RPS3, H2AC8, DHX9, RFC5, ANLN,
MAP2K2, DDX3Y, HSP90AB1, HP1BP3, MATR3, TCOF1, ACTL6A, HSP90AA1, EIF4A2, PCBP2, NUCLEOLIN, PRPF40A, PGAM5, RFC3, YBX1, MYO18B
